bbc3
Homo sapiens, Harmonizome dataset GeneRIF Biological Term Annotations

BCL2 binding component 3. This gene encodes a member of the BCL-2 family of proteins. This family member belongs to the BH3-only pro-apoptotic subclass. The protein cooperates with direct activator proteins to induce mitochondrial outer membrane permeabilization and apoptosis. It can bind to anti-apoptotic Bcl-2 family members to induce mitochondrial dysfunction and caspase activation. Because of its pro-apoptotic role, this gene is a potential drug target for cancer therapy and for tissue injury. Alternative splicing results in multiple transcript variants. [provided by RefSeq, Dec 2011] (NCBI Entrez Gene Database, 27113)

Set type: biological term
Association: gene-biological term associations from literature-supported statements describing functions of genes
Measurement: association by literature curation

Genes (8):
- BAD (BCL2 associated agonist of cell death)
- BBC3 (BCL2 binding component 3)
- CAV1 (caveolin 1)
- CAVIN3 (caveolae associated protein 3)
- CDK2AP1 (cyclin dependent kinase 2 associated protein 1)
- NPM1 (nucleophosmin 1)
- THEM4 (thioesterase superfamily member 4)
- TP63 (tumor protein p63)
